Organism: Mus musculus
Source: miEAA, GO Annotations indirect mature

microRNAs (70):
mmu-miR-1187, mmu-miR-1194, mmu-miR-1198-5p, mmu-miR-124-3p, mmu-miR-129-1-3p, mmu-miR-129-2-3p, mmu-miR-129-5p, mmu-miR-142a-3p, mmu-miR-143-3p, mmu-miR-145a-5p, mmu-miR-146a-5p, mmu-miR-146b-5p, mmu-miR-149-5p, mmu-miR-1892, mmu-miR-1904, mmu-miR-1931, mmu-miR-1941-5p, mmu-miR-19b-3p, mmu-miR-1b-5p, mmu-miR-223-3p, mmu-miR-24-3p, mmu-miR-26a-5p, mmu-miR-27b-3p, mmu-miR-290a-5p, mmu-miR-292a-5p,
mmu-miR-3064-5p, mmu-miR-3065-5p, mmu-miR-3067-5p, mmu-miR-3078-5p, mmu-miR-3085-3p, mmu-miR-3087-3p, mmu-miR-3097-3p, mmu-miR-3098-3p, mmu-miR-31-5p, mmu-miR-3104-3p, mmu-miR-324-3p, mmu-miR-329-3p, mmu-miR-340-5p, mmu-miR-346-5p, mmu-miR-3470b, mmu-miR-362-3p, mmu-miR-363-5p, mmu-miR-425-5p, mmu-miR-450b-3p, mmu-miR-450b-5p, mmu-miR-466a-5p, mmu-miR-466d-5p, mmu-miR-466e-5p, mmu-miR-466i-5p, mmu-miR-466k,
mmu-miR-466l-3p, mmu-miR-466l-5p, mmu-miR-466p-5p, mmu-miR-489-3p, mmu-miR-494-3p, mmu-miR-5101, mmu-miR-511-3p, mmu-miR-539-5p, mmu-miR-543-3p, mmu-miR-544-3p, mmu-miR-665-3p, mmu-miR-669b-5p, mmu-miR-692, mmu-miR-706, mmu-miR-712-5p, mmu-miR-717, mmu-miR-741-3p, mmu-miR-742-3p, mmu-miR-758-3p, mmu-miR-9-5p

microRNA set: intermediate filament cytoskeleton (GO:0045111)
